secretory granule maturation
Homo sapiens, Gene Ontology annotations

Steps required to transform an immature secretory vesicle into a mature secretory vesicle. Typically proceeds through homotypic membrane fusion and membrane remodeling.

Identifier: GO:0061792
Parent terms: is a secretory granule organization; is a anatomical structure maturation
Child terms with annotated genes: dense core granule maturation (3)
Aspect: biological process
Evidence codes: IBA biological aspect of ancestor

Genes annotated directly (1):
- HID1 (HID1 domain containing): involved in, IBA

Further genes annotated to more specific terms (3):
- SNX19 (sorting nexin 19)
- BAIAP3 (BAI1 associated protein 3)
- PTPRN (protein tyrosine phosphatase receptor type N)
